# decreased stria medullaris size

Organism: Mus musculus
Source: Mouse Genome Informatics, Mammalian Phenotype annotations of single-gene genotypes

decrease in the size of the stria medullaris

Genes whose perturbation gives this phenotype (1):
- Trim67 (tripartite motif-containing 67): Trim67<tm1.2Slgu>/Trim67<tm1.2Slgu> PMID:29911180

Identifier: MP:0020554
Synonyms: decreased stria medullaris of thalamus size
Parent terms: is a abnormal stria medullaris size
